Organism: Caenorhabditis elegans
Source: Gene Ontology annotations
Aspect: cellular component
Evidence codes: IBA biological aspect of ancestor; IDA direct assay

Genes annotated directly (4):
- rab-6.2 (Ras-related protein rab-6.2): located in, IDA PMID:21613545
- rab-30 (Ras-related protein Rab-30): is active in, IBA
- rab-6.1 (Ras-related protein rab-6.1): located in, IDA PMID:21613545
- golg-5 (Golgin-84): is active in, IBA

Further genes annotated to more specific terms (39):
vps-52, B0205.4, F11A10.6, fut-3, gly-13, tbc-8, fut-2, gphr-2, hid-1, hsp-16.11, rund-1, fut-6, svh-11, pst-1, mig-22, gly-12, golg-2, sqv-5, syx-6, gly-14, rab-10, mob-4, rei-1, gos-28, lin-10,
fut-5, sqv-1, sar-1, ugtp-1, galt-1, pst-2, gphr-1, hsp-16.1, slc-30A5, fut-8, F08A8.5, fut-1, gbf-1, rab-11.1

GO term: Golgi cisterna
Any of the thin, flattened membrane-bounded compartments that form the central portion of the Golgi complex.
Identifier: GO:0031985
Synonyms: Golgi apparatus cisterna
Parent terms: is a Golgi apparatus subcompartment; part of Golgi stack
Child terms with annotated genes: Golgi cis cisterna (4); Golgi trans cisterna (9); Golgi medial cisterna (12); Golgi cisterna membrane (25)
